Organism: Homo sapiens
Source: Harmonizome dataset Pathway Commons Protein-Protein Interactions
Set type: interacting protein
Association: protein-protein associations from low-throughput or high-throughput protein-protein interaction data
Measurement: association by data aggregation

Genes (760):
AAK1, ABCF1, ABCF3, ABL1, ABL2, ACIN1, ACOX3, ACTB, ACTL6A, ACTN4, ACTR1A, ACTR2, ACVR1, ACVR1B, ACVR2B, ADAM28, ADCK1, ADK, ADNP, AFF1, AFF3, AFF4, AFG2A, AFG2B, AHNAK,
AIP, ALDOA, ALPK3, ANAPC1, ANAPC5, ANAPC7, ANLN, ANP32A, ANXA2, ANXA7, AP1B1, AP2A1, AP2B1, AP2M1, AP3B1, APBB1IP, API5, AQR, ARAF, ARAP1, ARCN1, ARF4, ARF5, ARFGEF2, ARHGEF1,
ARHGEF2, ARID1A, ATAD3B, ATF2, ATM, ATP1A1, ATP5F1A, ATP5F1B, ATP5F1C, ATR, ATRX, AURKA, AURKB, AZI2, BABAM1, BARD1, BAZ1A, BCAS2, BCL7C, BCLAF1, BLK, BLM, BMP2K, BMPR1A, BRAF,
BRD3, BRD8, BRIX1, BTAF1, BTK, BUB1, BUB1B, BUB3, BZW1, BZW2, C2CD5, CAD, CAMK2A, CAMK2B, CAMK2D, CAMK2G, CAMKK2, CAND1, CAPG, CAPZA1, CCNB1, CCNH, CCNK, CCNT1, CCNT2,
CCT2, CCT3, CCT4, CCT5, CCT6A, CCT7, CCT8, CDC16, CDC23, CDC27, CDC37, CDC5L, CDC73, CDK1, CDK13, CDK15, CDK2, CDK20, CDK3, CDK5, CDK7, CDK9, CDKN2AIP, CHD1L, CHD3,
CHD4, CHD7, CHD8, CHEK1, CHERP, CKAP5, CLK1, CLP1, CNOT1, COPA, COPB1, COPB2, COPG1, COPG2, COPS3, COPS5, COPS6, COQ8A, CPNE3, CPSF1, CPSF2, CPSF3, CPSF4, CPSF7, CSE1L,
CSK, CSNK1A1, CSNK1A1L, CSNK1D, CSNK1E, CSNK1G1, CSNK1G2, CSNK1G3, CSNK2A1, CSNK2A2, CSNK2B, CSTF3, CTNNA1, CTTN, CUL1, DCK, DCTN1, DCTN2, DCTPP1, DDR1, DDX1, DDX17, DDX19A, DDX19B, DDX21,
DDX23, DDX39A, DDX39B, DDX3X, DDX41, DDX42, DDX46, DDX5, DEPDC7, DHX15, DHX8, DHX9, DIAPH1, DIAPH3, DIDO1, DMAP1, DNAJA1, DNAJC13, DNM1L, DNM2, DOCK1, DOCK2, DOK1, DOK2, DPF2,
DRG1, DSP, DYNC1H1, DYNC1LI2, DYRK1A, EBNA1BP2, EEF1A1, EEF2, EEFSEC, EFTUD2, EHD1, EHD4, EIF2AK1, EIF2AK4, EIF2S1, EIF2S2, EIF2S3, EIF3E, EIF3G, EIF3H, EIF3I, EIF3J, EIF3L, EIF4A1, EIF4A3,
EIF4G2, EIF5B, ELAVL1, ELOA, ENAH, EPHA2, EPHA5, EPHA7, EPHB1, EPHB2, EPHB3, EPHB4, EPPK1, EPS8L2, ERC1, ETF1, ETV6, EWSR1, EXOC1, EXOC2, EXOC3, EXOC4, EXOC5, EXOC7, EXOSC10,
EXOSC6, FANCD2, FANCI, FASN, FEN1, FER, FERMT1, FES, FGFR1, FGFR4, FGR, FHOD1, FIP1L1, FKBP5, FKBP8, FRYL, FUBP1, FUS, FYN, FYTTD1, G3BP1, G3BP2, GAK, GAPVD1, GATAD2A,
GATAD2B, GCN1, GEMIN4, GFPT1, GNA14, GRAMD1A, GSDME, GSK3A, GSK3B, GSPT1, GTF2I, GTF3C1, GTF3C2, GTF3C3, GTF3C4, GTPBP4, GULP1, HBS1L, HCK, HDAC1, HDAC2, HDLBP, HELLS, HEXIM1, HEXIM2,
HIP1R, HIPK1, HIRA, HLTF, HNF4A, HNRNPA0, HNRNPA1, HNRNPA2B1, HNRNPA3, HNRNPAB, HNRNPC, HNRNPD, HNRNPF, HNRNPH1, HNRNPK, HNRNPM, HNRNPR, HNRNPU, HRNR, HSP90AA1, HSP90AB1, HSP90B1, HSPA12A, HSPA5, HSPA8,
HSPB1, HSPD1, HTATSF1, IGF1R, IK, ILF2, ILF3, ILK, INPPL1, INSR, INTS1, INTS12, INTS13, INTS3, IPO5, IPO9, IPPK, IQGAP1, JAK1, JAK2, KDM1A, KHDRBS1, KIF11, KIF21A, KIF27,
KIF2C, KIF4A, KIFBP, KIT, KMT2D, KPNA1, KPNA2, KPNB1, KRT31, KRT32, KRT85, KRTAP9-3, KTI12, LARP7, LDLRAP1, LIMK1, LIMK2, LIMS1, LMNA, LRRC40, LRRC47, LRWD1, LSM14A, LUC7L2, LYN,
MAD1L1, MAGED2, MAP2K2, MAP2K3, MAP2K7, MAP3K11, MAP3K2, MAP3K3, MAP3K4, MAP4K2, MAP4K5, MAPK1, MAPK14, MAPK15, MAPK3, MAPK6, MAPK9, MARK2, MARK3, MARK4, MATR3, MBD3, MBP, MDN1, MED4,
MELK, MEPCE, METTL13, MGMT, MLH1, MLKL, MLLT1, MLLT3, MNAT1, MORF4L1, MORF4L2, MRE11, MSH2, MSH6, MTA2, MTOR, MVP, MYH9, MYO15B, NACC1, NBN, NCAPD2, NCAPG, NCAPH, NCK2,
NCOR1, NCOR2, NDC80, NEK11, NEK9, NELFB, NELFCD, NFIC, NIBAN2, NIPBL, NLK, NME2, NOLC1, NONO, NOP58, NQO2, NR2C2, NR2F2, NR2F6, NSF, NSUN5, NTPCR, NTRK1, NUCLEOLIN, NUDC,
NUF2, NUP153, NUP155, NUP37, OLA1, ORC2, ORC3, OXSR1, PABPC1, PABPN1, PAK1, PAK4, PARP4, PARVA, PARVB, PAXIP1, PBRM1, PCBP2, PCF11, PDCD6IP, PDE4A, PDHA1, PDLIM7, PDPK1, PELP1,
PFKM, PFKP, PHGDH, PHKG2, PICALM, PIK3C2A, PIK3R4, PIN1, PIP4K2C, PKMYT1, PKN1, PKN2, PKN3, PKP3, PLEC, PLK1, PLK4, PLRG1, PNN, POGZ, POLD1, POLE, POLR1C, POLR2A, POLR2B,
POLR2E, PPP1CA, PPP2R1A, PPP2R1B, PRKAA1, PRKAB1, PRKAB2, PRKAG1, PRKCA, PRKCB, PRKCD, PRKCG, PRKCQ, PRKD2, PRKDC, PRPF19, PRPF4, PRPF40A, PRPF6, PRPF8, PSMB2, PSMC1, PSMC2, PSMC3, PSMC4,
PSMC5, PSMC6, PSMD1, PSMD11, PSMD12, PSMD13, PSMD2, PSMD3, PTBP1, PTK2, PTK2B, PTPN18, PUF60, PUM2, PURA, PWP1, RACGAP1, RAD18, RAD21, RAD50, RAE1, RALY, RANBP2, RANGAP1, RBBP4,
RBBP5, RBBP7, RBM10, RBM14, RBM15, RBM17, RBM39, RBM4, RBM45, RBMX, RCOR1, RFC2, RFC3, RFC4, RFC5, RIF1, RING1, RIOK1, RIPK2, RNF2, ROCK2, RPL12, RPL13, RPL19, RPL22,
RPL23A, RPL3, RPL31, RPL36, RPL4, RPL7A, RPL8, RPLP0, RPS14, RPS18, RPS19, RPS25, RPS3, RPS6KA1, RPS6KA2, RPS6KA3, RPS6KA4, RPS6KA6, RPS6KB2, RTCB, RUVBL1, RUVBL2, SACK1A, SART1, SCYL2,
SEC16A, SEC23B, SEC31B, SEH1L, SEPTIN7, SEPTIN9, SETX, SF3A1, SF3A3, SF3B1, SF3B2, SF3B3, SF3B4, SFPQ, SGK1, SHC1, SHOC2, SHROOM3, SIK2, SIK3, SLK, SMARCA2, SMARCA5, SMARCAD1, SMARCB1,
SMARCC1, SMARCC2, SMARCD1, SMARCE1, SMC1A, SMC2, SMC3, SMC4, SMCHD1, SMN2, SND1, SNRNP200, SNRNP40, SNRNP70, SNRPB2, SNRPD3, SNUPN, SNW1, SPEG, SPTAN1, SPTBN1, SQSTM1, SRC, SRP19, SRP54,
SRP68, SRP72, SRRM1, SRRM2, SRSF1, SRSF11, SRSF2, SRSF3, SRSF5, SRSF6, SRSF7, SSB, SSR4, STAG1, STIP1, STK16, STUB1, SUGT1, SUMO1, SUMO2, SUPV3L1, SYK, SYMPK, SYNCRIP, TAF12,
TAF9, TANK, TAOK1, TAOK3, TARDBP, TBK1, TBKBP1, TBL1XR1, TCP1, TEC, TESK2, TGFBR1, THOC1, THOC2, THRAP3, TIAL1, TLN1, TMEM94, TMPO, TMX1, TNFRSF14, TNIK, TNK1, TNK2, TOX4,
TRAFD1, TRAP1, TRIM24, TRIM28, TRIP12, TRIP13, TRUB1, TSG101, TTK, TTN, TUBA1B, TUBA3E, TUBA4A, TUBB, TUBB1, TUBB3, TUBB4B, TUBG1, TUBGCP2, TUBGCP3, TUFM, TWF1, TYK2, U2AF1, U2AF2,
U2SURP, UBA5, UBC, UBE2M, UBE2N, UBE2Q1, UBL4A, UCHL5, ULK3, UNC45A, UPF1, UPF2, USP39, USP48, VASP, VIM, VPS33B, VPS51, VRK1, WAPL, WDR18, WDR33, WDR5, WEE1, WIZ,
XPO6, XRCC6, XRN2, YBX3, YES1, YTHDC2, YY1, ZNF326, ZNF606, ZNF638

Set: CDK12
cyclin-dependent kinase 12.  (NCBI Entrez Gene Database, 51755)
Link: http://www.ncbi.nlm.nih.gov/gene/51755
